Organism: Homo sapiens
Source: GTRD 20.06 (part 8 of 10)
Method: at least one ChIP-seq meta-cluster of the factor in the promoter, -1000 to +100 bp from the transcription start site

Bound genes, continued:
RWDD3-DT, AF131215.5, LOC124904151, IFI16, RPL17, AC009970.1, ENSG00000279956, GATA3, LOC101927793, ENSG00000239486, HDAC7, ADAM29, CHCHD1, ENSG00000273167, CHRNA6, LOC105370947, ZNF223, ENSG00000259287, TRDV1, ADAMTS13, MAPRE2, OR2A7, SNORD54, ENSG00000281227, OSGIN2,
ENSG00000278982, AC008735.2, VPS9D1, SSU72P1, KCNA10, NICN1, ENSG00000229401, AL020997.2, ENSG00000182912, RABGAP1, VDR, ADIPOR2, ENSG00000234174, PYURF, TRAJ24, ENSG00000257289, FAM222A, KLF17, LOC100130357, LOXL2, CINP, AC016738.1, MED6, MIR5089, ENSG00000237757,
ENSG00000249282, UNC5D, RP9, AP1S3, LOC124904535, PDHB, QRFP, HSPBAP1, CCDC63, SLCO6A1, PROSER2-AS1, PSMD6, MIR5687, SLC25A29, ARL2-SNX15, ENSG00000280359, SMAP1, ENSG00000253477, PROX1, SLC25A11, COX7A2, ERH, ZNF329, ALG1L10P, MIR3939,
MIR7152, MYH7B, FOXC2, TUBB8P6, SLC12A8, ATP5F1A, COL2A1, AC027288.1, AC127002.2, SLC50A1, PTENP1-AS, ATP9B, BCL7B, TM4SF1, RNU7-7P, UBE2D2, SNRPF-DT, DHX9, RAI1, RBMS3, ENSG00000224086, AC008738.3, ARPP19, CPEB3, AC105429.1,
TAGAP-AS1, MIR6745, ZNF419, TRMT10A, Z93930.3, SNORA3B, ENSG00000249740, CPA6, BICDL1, LOC105377043, ENSG00000234384, OR1N2, BICRAL, ENSG00000249056, TPSP2, ENSG00000279549, WDR3, HSD17B7P2, RNU7-167P, LOC100422519, MRPL17, DHX29, LINC01278, ENSG00000265015, CIDECP1,
HS3ST3B1, CEP44, HBA1, ELP3, AL512310.9, HAPLN1, SFMBT1, WNK1, ZNF277, ARHGAP20, CUTA, RALGPS1, LOC105371279, ENSG00000279567, TEF, RAD51B, IL16, ENSG00000219190, ENSG00000279840, RNA5SP432, AL137798.1, NDC80, PANX2, ARMH4, ENSG00000241489,
GRIPAP1, NUPR2, RN7SL145P, SLC46A3, CHST1, SUGT1P1, LOC101929657, ENSG00000276873, PARL, TRAM2, CCDC136, TXNIP, SMAD2, PSPC1, SUSD6, ANKS6, DNAJA2, ZKSCAN4, CDKN1A, ENSG00000267417, ESRRG, AC023509.3, SNORA26, ACO2, ENSG00000249669,
FBXO38, AL590483.1, KRT8P38, PLCG1-AS1, ENSG00000255427, SOD1, ENSG00000278791, SDHAF3, CHST3, RNFT1, ARHGAP36, LOC284788, ENSG00000269763, CETN3-AS1, CLUH, GP6, ENSG00000236118, AC127029.2, ENSG00000272662, ZFX, ATP8B4, ENSG00000278334, BLVRBP1, MIR137HG, LINC02715,
AMD1, ISG20L2, PGD, ENSG00000224040, PEX12, TMEM18, CENPO, MIR3613, PHOSPHO1, DHH, AL512649.2, NEDD4, ENSG00000214106, MED23, NSUN2, FYB2, MRPL36, HACL2, PQBP1, NIPAL2, AC018653.1, ATP1A1-AS1, LSAMP, ENSG00000261832, ENSG00000215790,
LINC02572, ODF2, ENSG00000280671, ENSG00000233806, ENSG00000204352, ENSG00000226912, PON2, CSRP1, ENSG00000273297, GORASP1, ZC3H7A, MTND1P5, MIR4733, ZNF500, CCR5, ARID2, AC243547.2, ENSG00000248993, ENSG00000237716, FNTA, AOC4P, AMZ1, SRC, MAP4K1-AS1, LINC00656,
RBM43, ENSG00000229386, MAPK15, HMGCL, GIMAP5, AC104123.1, H3P29, COX6A1, ORC3, ZNF773, CPSF6, POLA1, CMTM2, FAM91A1, ENSG00000268267, USH2A-AS2, LOC154449, ENSG00000282278, ENSG00000279455, ENSG00000278972, LRRC14, C19orf38, ZNF214, ENSG00000256353, CUBN,
ENSG00000227330, ENSG00000226394, RPN1, RN7SKP9, TNFRSF11A, ORC4, SCG3, LINC00200, CLP1, C1orf116, ENSG00000237021, PDE2A, DYNC1H1, ENSG00000254286, MAP3K11, KCNE3, LTV1, AL139246.4, AC027343.3, SERHL2, NDUFAB1, ENSG00000258944, BRI3BP, RPS6KA6, SNORA48B,
AKT1S1, IFNL1, ENSG00000232555, MIR1185-1, RTN4RL1-AS1, MS4A1, AL356441.1, AC073263.2, LOC124902337, SYCE1, ENSG00000255551, KCP, ENSG00000272162, NUB1, NKILA, PHLDB3, ENSG00000280378, IGLV1-41, AL139130.1, GABPB1, PTPN3, NAA40, RETREG3, DMPK, AC006042.1,
ADPRS, FOXP4, AC097724.1, EPM2A-DT, CFAP58-DT, BCL7A, CD81, TLE1-DT, OR10C1, EFHC1, ENSG00000271538, ENSG00000251623, RHOG, VPS37A, TNFSF11, ANKRD37, LANCL1, MIR3190, PRSS16, GRIA1, SLC1A2-AS2, ENSG00000254706, NDUFB4P2, PLCB4, ARHGEF7,
KIAA1191P2, OSTM1, IARS2P1, CA5B, ZMAT1, ENSG00000188086, ENSG00000225920, ENSG00000255327, RNA5SP308, AC107308.1, LOC441711, AHCYP7, ENSG00000221879, GPR89P, DCHS1, NUDT5, GHET1, TRAPPC13, FDPS, GPX8, TMEM268, HTRA2, CTSD, POLD2, NDUFB4,
LOC105374088, EBF2, MTCO2P5, AC104066.3, SC5D, ENSG00000280355, LINC02632, AP000721.2, AL392083.1, ENSG00000254170, ZNF407, STK17B, MIR219A2HG, NUDC, FGD1, ERI3, ENSG00000279162, LINC02774, AC011481.1, SLC25A1P5, SMCO2, MIR7853, AC002398.2, SLC22A5, AC051619.7,
TMEM61, RBAK-RBAKDN, SEPTIN7P2, PRRG2, SLFN13, LOC105371062, LRRCC1, AL157392.4, QNG1, CLTA, RNF217, LGALS9, ENSG00000271180, FIGNL2-DT, ENSG00000226472, PRDM2, MIR888, TSPAN16, EBPL, SNORD1A, DLG3, SCYL3, ENSG00000236445, ENSG00000281656, GRIP2,
PSMA6, COX7A2L, LINC02312, ENSG00000233098, POGK, ENSG00000186301, IGF2-AS, MACROD2-IT1, CPSF4, LINC02011, IL2RB, CFAP410, ZNF418, GPR153, INTS10, ZNF483, ENSG00000265342, ITGB6, ENSG00000253217, RNF222, AC044798.2, MRPL2, TZMP1, PDGFD, AC074099.1,
TLK2, MTCH2P3, RPL23, ENSG00000235665, AC021016.3, SLMAP, LINC00173, ZNF224, NHERF1, FBXO42, CIBAR1, AL358613.2, THBD, ENSG00000237987, TASP1, PRR18, AC079447.1, HPSE2, ENSG00000279441, AC026471.4, AC018809.1, MX1, DAZAP1, LOC101929756, ALG10B,
NDUFAF2, AC019131.1, C6orf89, MARCHF10-AS1, FLAD1, XBP1, EXOC1, CMTM1, DCUN1D3, GALNT17, TERF2, LPCAT2, ENSG00000282827, PDE1C, SART1, ENSG00000277705, ENSG00000275945, STAC2, LINC01750, MRPS30-DT, UQCRH, ZNF813, EMX2OS, HCCS-DT, RER1,
PACS2, AC092725.1, ENSG00000258186, KCNQ4, MIR3660, ITGAV, VN1R18P, GPC2, ENSG00000123009, SLC35F5, MTCO2P12, AP002770.1, TNFRSF19, NOXA1, ENSG00000218749, ARGLU1, KATNA1, FNDC10, ENSG00000279884, AC005871.1, RABIF, GLCE, RILPL1, GSR, SETMAR,
C7orf57, ENSG00000213514, PLTP, EML2, IL13RA1, SDHAP1, CEP128, STAG1-DT, NCKAP5L, ANKRD26, CD96, LINC03008, AC018445.1, ENSG00000280257, TMEM72-AS1, STRC, POLL, OR2W2P, ITGB8-AS1, CASC18, PDIA3, ATP1B3, LOC124904642, LINC01780, RHOBTB3,
TTC39C-AS1, TMEM102, DHDH, LINC02932, ENSG00000249852, LGI4, FOXD4L6, OMA1, ENSG00000237955, SOCS5, LIFR, CTDP1, HIVEP2, CHORDC1, CHST5, CRNKL1, HINT1, ASNS, UBR1, ENSG00000228252, MTMR14, SVEP1, ENSG00000231005, SKAP1-AS2, PI4K2A,
ENSG00000273750, ENO1-AS1, SLC1A3, DYRK3, CSAG4, THRSP, LINC01877, DNAH8, SPSB3, CLCN6, NOX4, ENSG00000278962, RPL37P5, FAM228B, PTOV1-AS1, SMCR8, ECI1, BX323046.1, MYOCD, ENSG00000256167, LINC01607, RNF138P2, GDAP1L1, SEMA6A-AS1, RFXANK,
MAU2, ACOD1, SETD1A, ENSG00000273184, GCSAM, LIMCH1, GASK1B-AS1, ENSG00000270982, ENSG00000230053, SLC25A20, LINC00629, LOC124900824, ENSG00000227110, ENSG00000279625, MRPS18C, CATSPERD, C9orf85, PFDN5, TANGO2, ENSG00000254483, OPHN1, ENSG00000255074, TVP23A, CFAP73, TRMT112P2,
RPL26P5, AC090912.3, EEF1GP7, RALBP1, AC025165.4, DHX8, CCDC34, CRLF1, PPP6R2, CAP1, GABRR3, ACSL3, NEIL3, BRD3OS, CYP2T3P, H2AC4, ACAT2, CKMT2, ENSG00000227438, IQGAP1, CCDC150, ENSG00000228590, SNORA13, ENSG00000257611, MZB1,
CNIH2, LINC03099, RNA5SP84, AC005912.2, AC027279.2, ENSG00000234784, DUSP12, ZNF571-AS1, SRD5A2, LOC105371129, AL049648.1, CENPK, PRKAR1B-AS2, DPM2, SEPTIN8, LINC01354, EDRF1-DT, AC012451.1, TMEM200B, RASAL1, YBX2, TSPAN33, CAP2, SCMH1-DT, SNORA68B,
PRLH, LINC01431, AREL1, ENSG00000215452, ENSG00000256171, ENSG00000214330, ENSG00000257520, ENSG00000215483, ANKRD50, TUFT1, PTPRK, SCO1, AC006974.1, PCCA, EFNB2, DCAF17, ENSG00000228847, KCNA1, YTHDF3P1, TM4SF18, TIMMDC1, PARP16, ADAM30, ENSG00000226425, MC5R,
FLNC, FDFT1, RYR1, INMT-MINDY4, RNU6-1204P, VDAC1P13, ENSG00000213170, ENSG00000239969, ENSG00000228791, DDX11L5, OSER1-DT, UBE2K, MIR5683, LINC02519, AC009570.1, ENSG00000245059, ENSG00000239265, NTRK1, SFTPC, RBM18, MRPS31, LRRC37B, FLT3, TTC21A, SERPINF2,
AC068790.2, CTBS, GLRB, DZIP3, CHST9, ACADSB, ZNF833P, ENSG00000254417, EIF1AX, RNA5SP431, LRRC3-DT, ENSG00000270670, TMEM267, SCN7A, ENSG00000204060, MROH2A, LOC124900527, ALDH2, EPHA2, OR9G3P, NPC1, AL731571.1, BRAT1, ENTPD6, LOC124900363,
MIR7-3, LRRC58, LINC02064, MTFR1, VWA8, CCKAR, SMIM32, SEC24B, SMG1P3, EPHB4, THSD7B, PMS2CL, HTT, ENSG00000264971, TLCD3B, TRIM54, PPP1R3G, ENSG00000253582, ENSG00000229759, KCTD12, MRPL14, ENSG00000279673, ZHX2, CTR9, DRC3,
ZBED8L, CCNK, OGFOD1, TSR3, ENSG00000278643, FAM227B, LOC100505942, ENSG00000241539, MIR874, ACAA1, SERPINB2, REM1, PIGR, ATAD2, KCNH8, PABIR2, LSM2, SPATA13, KRTAP4-8, ENSG00000279878, ZNF652, SP1, SMARCA2, U47924.2, AC006262.3,
ENSG00000258074, DET1, ABCB8, MRPS10, CCDC169, TSR1, KBTBD11-AS1, LINC02702, SH2D4A, ZSCAN5A-AS1, KCTD9, ZCCHC8, UBL7, LINC02126, SLC4A4, LINC02166, EXT1, ZFTRAF1, AC096992.2, ACTR3B, MTCL3, SOX3, ENSG00000256717, ENSG00000251001, ENSG00000238275,
SNX5, AC073869.5, GPSM3, IGHD7-27, ENSG00000186369, SLC27A4, L3MBTL2, CMAS, FGF19, ENSG00000279988, PAQR5, INPP5J, LOC100422622, SLC2A9-AS1, ARC, AC105137.2, ANKRD24, ENSG00000228670, N4BP2L2, RSKR, ENSG00000247570, NDE1, KLC3, LYPD2, ENSG00000255254,
KRT2, SNX2, NAA38, PRR5L, FILIP1L, ENSG00000281955, TCP10L3, TMEM91, AL358072.1, TMPRSS13, RNU6-638P, RIPK1, ENSG00000279711, GOT1L1, AL009050.1, LINC02487, UBE2E2, DESI1, ATP2B2, TMEM255B, AC243960.3, PNOC, MEN1, TRAV12-2, AC144831.1,
MTND1P15, ENSG00000227236, SNORD25, MIR4686, ZSCAN16-AS1, MFSD11, ENSG00000256984, LCE1E, CYP4F11, RNA5SP135, ENSG00000261459, RUFY3, LINC02052, GMPR2, ABCE1, AC092687.2, LINC01963, WDR6, AL139317.3, TAP2, DDHD1-DT, TUSC1, ABCC3, ENSG00000279781, WNT2,
RNU7-30P, MAPT, ENSG00000255432, ENSG00000253173, PCYT1B, AL034428.1, RPS12P18, ENSG00000250770, RNU6-256P, AC007953.1, ANO6, ENSG00000277611, RUNDC1, LIPG, GDF5, FGF20, H2AX, RNU6-20P, AC079942.1, ENSG00000270433, ATXN10, SCD5, SUGP2, AL645608.2, ATP5PB,
UPK1A, KLF3, ENSG00000279584, CYP2R1, ITPKC, GMEB1, AC022201.1, CASC3, HNRNPUL2, C19orf12, S100A13, BMPER, SEC13, WDPCP, AC023300.1, MSANTD3-TMEFF1, CCRL2, AC138230.1, GINS3, DIP2C-AS1, MMGT1, EDARADD, GIMAP8, TRNT1, RBPJL,
LYG2, LOC100129573, FSIP1, NIPAL1, SDAD1, RTL8B, LOXL1-AS1, AC016027.3, SARNP, DLGAP5, MEI1, ENSG00000137843, AC139530.1, UBE2E3, HARBI1, VPS29, HAUS3, SPAG1, HM13, ETS1, ZNF302, NMBR, RPL27AP3, ACP6, DMAP1,
ATP6V0E2, ENSG00000279609, ZNF781, AC020922.4, GORAB, AL691432.2, ENSG00000283663, FAM171B, FAF1, ASH2L, ENSG00000253884, MTRR, EIF4A3, ENSG00000218672, AC011466.1, NUF2, GDF7, LMO2, RNU6-1276P, PLA2G2E, AC027451.1, ZBED6, BMP2K, LINC00339, SYCP1,
PIGK, ENSG00000230328, MLANA, AL445649.1, ST3GAL5, DNAJB9, ENSG00000267647, ENSG00000234862, ENSG00000279218, SLITRK3, SPCS3, LOC124905266, ENSG00000226938, SMIM26, GMFG, B3GNT9, ENSG00000203497, ENSG00000231292, CDKN2C, RNU1-22P, TRAK1, CARF, AL117332.1, PDC, C20orf144,
EMC1-AS1, PABPC4-AS1, MIR3163, FRG1FP, ENSG00000273677, RILP, RFK, AMMECR1, ENSG00000224321, C1QTNF8, IFRD2, SLIT1, ENSG00000249290, NDUFB1P2, MEA1, PLEKHH2, IGKV6D-41, MAP3K7, ITPRIPL2, PTMA, IGHV3-13, SYP, CD46, IGHV3-72, AAMDC,
ENSG00000269473, MRPL51, AC091027.2, MIR5584, GGPS1, RN7SKP44, PPME1, CD34, PLD4, ENSG00000253126, ATAD3C, ENSG00000261719, GTPBP3, GRM4, CUL4A, HMGCS2, PTK2B, ENSG00000228288, ENSG00000283064, PPP1R3D, RPL23AP3, ENSG00000214273, ACSF2, PYGO2, AC011676.1,
LINC01679, NOC4L, ENSG00000271377, ENSG00000278966, CDH8, RPL24P6, MIR3663, SRP19, BEND5, FKBP9, ENSG00000258925, PEG10, XKR8, CBLN1, NEIL2, ENSG00000234494, CADPS, MEDAG, AC015563.1, FAM86MP, ENSG00000248101, MIR4515, CBFA2T3, ENSG00000218018, MAGED2,
POLR3E, ENSG00000270699, KANSL3, AC104662.2, SGCA, MIR4508, MYO1F, SLC35E1, PRAC2, CPNE3, MIR6069, CCDC178, IDS, ERC2, RNF111, LINC01504, PRMT1, KLK1, LOC441239, CACNG3, ENSG00000267767, SLC16A12-AS1, LSG1, AMIGO2, PAIP2,
FKBP2, WDR49, ENSG00000257287, ENSG00000246448, KMT2D, RNASE1, ENSG00000261220, OGG1, MIR4479, OR1S1, FOXD4, PNPLA5, ATPAF2, NLN, NT5C3A, LAMP5-AS1, PRR5, ZDHHC3, CTCFL, CAMLG, AC027335.1, ENSG00000214035, POLN, ENSG00000279326, IQSEC2,
NIPBL, SATL1, CASQ2, THAP6, CDK5R2, CABP1, RRAGD, NAGA, ENSG00000278404, DNASE1L1, SRPK1, ENSG00000267036, GPD1L, ADCYAP1R1, MRPL52, YWHAQ, LINC00904, ENSG00000250620, OR8X1P, PRADC1, ENSG00000230994, PBX2, NUBP2, SPATA6L, MFSD12,
AL050404.1, TPK1, CACNA1H, RPL38, AC092265.1, ENSG00000224758, SLC28A2-AS1, LOC100310782, NAA16, ITFG2-AS1, RNA5SP525, ADCY6-DT, SH3GL3, ENSG00000196951, NEK11, ENSG00000253799, ZCWPW1, NPFFR2, MIR95, DNAJC30, NPHS1, ENSG00000236963, CCDC85A, LINC00943, ENSG00000232412,
H3C6, TMEM150C, CABLES2, DHRS7, LONP2, GRB10, NEK4P2, LOC124905268, CRAT, LINC01148, AC080013.5, AC022146.2, AC108673.2, LOC124900526, ANKRD34C, SLC25A16, AKAP1-DT, DSEL-AS1, HSF1, ENSG00000253852, AL353604.1, AC106864.1, IL10RA, TMEM184B, ENSG00000233778,
DDX19A, ENSG00000268660, TRBV30, CLDN11, CCDC6, PFKM, FAHD1, TRIL, ENSG00000241825, MIR4703, FGF10, AHDC1, PPIG, PUM2, POLR2J3-UPK3BL2, FAM209B, ENSG00000230482, SLC13A4, CCNO-DT, IGFBP5, MOS, RAET1G, SUN2, TULP4, KLLN,
HLA-F, GPR162, ENSG00000279257, ENSG00000267120, TFCP2L1, LINC02987, C20orf203, CISH, ENSG00000254406, PPFIBP2, UNC79, GNB1L, MIR4734, PRR16, ENSG00000229104, MIR6821, ENSG00000271426, ENSG00000277830, TFAP2C, UBXN10-AS1, SHMT2, UQCR10, HOXB5, NUDT8, C9orf163,
AL139420.2, ZNF763, CUEDC1, ENSG00000267385, ARHGEF2-AS2, TMEM220, ENSG00000259848, LOC124902727, CASQ1, ENSG00000251450, RARS2, ENSG00000280417, ENSG00000259899, AC108462.1, C8orf74, SAMD12, EPS15, HTR3C, PSD2-AS1, BHLHE23, PDGFC, PDZRN3, ENSG00000268173, HADHB, MIR3143,
ENSG00000272869, AC012513.1, MTCO3P11, TTC32, EEPD1, ZNF185, PRKCG, MBOAT2, ENSG00000283256, AP002815.1, RPL10P4, DAD1, IFI6, FAM222A-AS1, OSBPL5, ENSG00000230515, CABLES1, UCN, HHIPL1, HOTAIRM1, LOC124904695, HMGN1P12, AP1S1, MCAM, ENSG00000257720,
PATE4, Z82244.2, CCT5, AC013356.4, AC008750.4, RNU6-702P, AP003555.2, RPL22, RPL5, AC105105.2, GSDMD, AC129492.2, MIR6863, AP003419.2, ENSG00000253779, ILDR2, ENSG00000224585, GRAMD2B, PLBD1, OSR1, GIGYF2, ZNF467, LILRA4, ENSG00000225511, AGK,
ENSG00000248546, ENSG00000255330, MCUB, LOC124903587, ENSG00000248925, PACSIN2, AC010267.1, VRK3, SIKE1, LINC02249, NPC2, AAGAB, HYI-AS1, ENSG00000279515, LOC100419859, MLPH, MGAT4A, ENSG00000245552, SEMA5A, AC090753.1, PDXDC2P-NPIPB14P, C2orf92, AP001063.1, STIM1-AS1, OSTC,
IDNK, KCNJ4, ENSG00000233723, ZIC4, ENSG00000215296, LCE1B, PAXIP1-DT, LINC01163, GRK3, ENSG00000262950, MIR6509, OTOF, AC009126.1, AC012103.1, MIR5579, ENSG00000272741, ACTR3C, PRKG1-AS1, AC004147.3, RPA3, AAAS, IGHV3-48, LOC441179, SNAP23, ACSM2B,
CLHC1, TAF12, C12orf76, WDR25, ENSG00000255139, LINC01805, RNU6-1175P, SACK1E, SMYD5, CAST, AL589935.1, RPL26P34, FAM216A, CFAP58, ATAD5, ENSG00000281010, SLC25A14, ENSG00000265008, AL583839.1, ENSG00000213050, ENSG00000186854, ENSG00000280435, ARMC3, B4GALT5, ENSG00000222449,
LOC101929130, ATP6V1H, RBBP4, CD47, ENSG00000280431, ENSG00000229982, RAPGEF3, MIR3153, ENSG00000279737, CHIC2, DGKK, SLAIN1, SF3B6, ENSG00000236940, CENPT, CERKL, CLEC4GP1, POLE4P1, GCAWKR, TRERF1, SMOC2, ACSS1, SNX4, ZNF17, L3MBTL1,
TMC8, ENSG00000255864, LY6S-AS1, ENSG00000238085, ENSG00000261604, RNU4-38P, IRF4, ENTPD3, NR6A1, NAPB, TBL2, RPS5, CYP4F3, Vault-3, MCC, MPHOSPH6, PRSS8, TNFSF15, DNAJC25, DDIT3, RPLP0P12, ENSG00000256196, PEG13, ENSG00000233366, ENSG00000273812,
AL133387.1, ENSG00000226405, DNAJA3, ENSG00000278969, NXT2, RPS17P15, PODXL, CCDC62, MICALL1, ENSG00000271129, DLG4, AF067845.1, AC008669.1, RNU6-573P, ENSG00000250979, ADGRA2, DST, FLJ40288, TMF1, BZW1, ENSG00000223282, ZNF542P, PCBP2, RNU1-23P, ABLIM1,
AP1AR, AL451085.1, METTL9, ENSG00000270876, IGLV8-61, AC128709.1, OSBPL3, PNRC1, ENSG00000245768, ENSG00000188185, AC034102.7, SLC6A2, ABHD15, IRX4-DT, UBA3, ARRDC1, TTC19, RPL32, AL627230.8, SPIDR, RBBP9, ACOT8, RNA5SP240, PALM2AKAP2-AS1, SHE,
RAB30-DT, MAPK10, PRSS22, OLFML2B, CHCHD6, ITFG2, ICE1, ENSG00000215154, PIN1, WFDC5, ENSG00000235323, PTPRR, ZNF687-AS1, CTSB, DDX11, GRHPR, EIF3A, ENSG00000252410, PORCN-DT, MB, RNVU1-27, HOXA10, MRPS18B, ERV3-1, TMEM248,
ZNF695, TAS2R60, PCDH15, ZNF24, ENSG00000258511, AMOTL1, ATP8A2, ENSG00000213178, AC018358.1, NRAS, ENSG00000188707, MOB3A, BMP8A, ENSG00000254635, MAPK13, ELMOD1, ENSG00000162840, LOC100533643, MIR4999, IGFL2-AS1, RBSN, RNA5SP34, ENSG00000254192, RNA5SP452, DTD1,
MTATP6P23, APAF1, PELP1-DT, FNDC1-AS1, TRIM9, OR2C1, FBXL16, ABRAXAS2, ADO, TMEM74, GAS2, AC114401.1, NELL2, TMEM107, SNORA9, ENSG00000271340, AC132803.1, AC106738.1, ENSG00000235079, TTC3, ADGRL1, CLINT1, SGCZ, TMCO2, KIAA1958,
ENSG00000237749, PPP1R1A, HECW1-IT1, ENSG00000280186, SNORA79B, TFAP2B, ENSG00000234232, C17orf67, FAM229A, TMEM210, C18orf54, TP53, ENSG00000255326, LTK, PDE7B-AS1, TMC6, TIFA, CYP19A1, LINC00689, TMED4, TNFAIP1, ENSG00000204528, SERPINH1, CRTAM, LINC01391,
TBC1D3P6, NDC1, DBX1, ELAC2, COL4A3, ZNF669, SEC11A, TMEM106B, ADAM15, AC107294.1, ENSG00000280890, HKDC1, ENSG00000259957, ENOPH1, ADAM32, CIB3, RUBCNL, AC009118.2, GLIPR1, PCDH10-DT, RNU7-161P, DCAF1, CYTIP, ALAS2, GJD4-AS1,
SLC25A36, ENSG00000232065, AC005224.1, ZBP1, PARP4P2, ENSG00000257254, CATSPER2P2, ANO3, ENSG00000269549, NPY6R, TREML4, BCAR3, SNORD55, CTB-30L5.1, EDIL3-DT, TRAPPC3L, AC022098.4, PRH1-PRR4, DMRTC2, TMBIM4, TRBJ2-2, AL683887.1, SNX21, COPS8-DT, SNORD113-8,
ZDHHC20, UBE2G2, TFPI, MIR3976HG, LINC02016, VMAC, ENSG00000235674, GPRIN2, AC011455.1, RPL10P17, ANXA2R, FTO, ENSG00000250771, MT-TQ, KIAA0825, ENSG00000254271, OR52M2P, COX6CP18, SPOPL, NACA2, EEF1A1P20, AQP12B, ADIPOR1, VCAN, TBC1D23,
ENSG00000234476, AL157832.2, DHRS7B, MORN5, SERPINA11, MCF2L2, FAM110C, CCDC167, ENSG00000280426, AC091588.1, ENSG00000228322, LOC102724877, AC008403.3, CTXN1, PEDS1, TRAJ39, SFTPA2, PRSS59P, SDK2-AS1, RANBP9, HDGFL3, RAB2A, USF3, SLC45A3, CFAP299,
SORL1, RAB11FIP1, AC008687.3, MIR3183, RPS6, VSIR, GPATCH2L, AC068831.6, COL12A1, NAB1, RDH16, ATP5MK, SLC35B3, PTPRJ, ENSG00000251304, RNA5SP451, CHRNA5, ZMAT5, PRSS55, ERO1B, NUP98, ATAD2B, MCRIP1, TM7SF2, CYYR1,
CCDC14, ARTN, AL034546.1, CCL23, ZBED1, ENSG00000227776, AL160313.1, ENSG00000267618, AC131009.2, MED26, AL161908.2, BLVRB, ENSG00000237130, ATP11B, TRAPPC5, ENSG00000064489, SFTPB, PDE1B, CDH12, GNAO1-DT, MLNR, RACK1P2, KIF3A, HJURP, TRAJ31,
HMGA2-AS1, ENSG00000280248, KRTAP2-1, ENSG00000250609, HMGB3P18, IBTK, AQP11, LOC124905951, MUC19, CREB1, CDC25B, TRNP1, TTC14, ATG101, ENSG00000281159, PCNP, BGLAP, AC016746.1, LINC00846, ENSG00000230502, ACVR1B, CPNE8, LMOD2, MIR3913-1, EFTUD2,
TIMP1, RPS15AP18, AL157371.1, ENSG00000273870, SEMA3D, AGO1, RNA5SP18, AL138899.1, TCERG1L, ST8SIA6, PF4V1, PLEKHD1, ATP5MF-PTCD1, MON1A, KAT5, KRT14, FAM187A, AF129408.1, AF186192.1, OR5AU1, CENPV, DYNC2I1, LOC100419046, ENSG00000177822, ENSG00000269546,
LOC102723305, KLF7, ANKRD13A, GSPT1, OBSL1, ATF7, AC015818.2, MPZL3, MPZL2, NVL, IL15, CATSPERZ, ENSG00000234838, PPA2, PABPC1L2A, N4BP1, POLR2F-AS1, CD300E, CLEC4D, TBK1, NDST2, LOC124900469, VAX1, ZNF778-DT, TRIM55,
TRIM17, INO80, DENND5B-AS1, ENSG00000272980, ENSG00000254760, MTFMT, ENSG00000260908, ENSG00000234091, SLC29A3, ENSG00000124593, ENSG00000224730, AC108134.3, LNCPRESS1, ENSG00000271656, FAT3, AC091891.1, ENSG00000237193, ENSG00000255595, TMEM69, PDPN, THUMPD2, SLC66A1LP, SATB1, TEX9, UMAD1,
ENSG00000279365, CFP, FOXP4-AS1, FZD1, ENSG00000235237, ENSG00000235181, ENSG00000257426, LOC100420423, AC018653.3, ITPR1-DT, TEMN3-AS1, LOC124900406, ARL6IP4, TEX10, TAF9, HS3ST4, LINC00229, CD3D, ZNF682, IL36B, AC010205.1, LCMT1, SYNPO2L-AS1, MYT1L-AS1, STEAP4,
ENSG00000234688, RN7SL555P, ENSG00000280778, CLUHP3, ENSG00000278901, AC026461.3, PDE4D-AS1, TUBB3, CAV2, RPL23P4, FBXO31, ENSG00000116957, BCRP8, MAN2B1, ENSG00000250409, PI4KA, DIP2A, TMEM272, ENSG00000223847, NIF3L1, ADAMTS9, INTS5, ENSG00000251209, SLC9A7, SGMS2,
HGFAC, SBF2-AS1, LOC100420981, C20orf96, RNU6-1327P, CCDC90B, ZNF446, LOC124901122, ZPLD2P, COQ10B, MORC2-AS1, CCDC148, KRTAP5-7, AC091544.4, SLC7A2, PTGR1, PLB1, TACC2, DOCK2, LMNTD2, ENSG00000269755, BEAN1, R3HCC1L, GRHL2-DT, CD40,
IL20RA, TRIM2, PKP3, ENSG00000277162, ZKSCAN3, C8orf48, RABL2A, AL161645.1, ENSG00000224260, RIPOR1, ADAM22, CDCA8, AC074032.1, MRPL37, WDR19, HADH, NOVA1-DT, ENSG00000249460, ECE1, AASDHPPT, ENSG00000279579, CROCC, DNLZ, PCBP2P4, GGH,
ENSG00000224427, FSHB, PRORP, LMNTD1, ZNF789, RBM33-DT, OCA2, CCNB1IP1, NDUFA9, SOX2-OT, ENSG00000103200, HNRNPK, LINC00559, ANKHD1-EIF4EBP3, FHOD1, RC3H1, KCTD19, ENSG00000251186, ENSG00000249271, MIF, LINC02954, DEAF1, KRT77, SDHAP3, GABRB3,
RAD1, GNG7, USP16, ENSG00000271216, ENSG00000205488, NDUFAF1, TWSG1-DT, LINC02742, DMRTA1, AC004920.1, ENSG00000243810, APMAP, KDM4B, ENSG00000237279, DOHH, SFXN2, ENSG00000260774, ZNF649-AS1, LRIG2, PGC, EIF1AD, ENSG00000237945, PIWIL4, HRH2, ENSG00000215515,
ANKRD17-DT, B3GLCT, LINC02022, NEURL3, SOX6, RIPOR3-AS1, OR7M1P, CXADR, ENSG00000279748, SEC11C, ACAP1, CDK5RAP2, TBCC, SYNPR, ENSG00000239809, PLXDC1, SH3GL1, ENSG00000267245, RNU6-283P, SMPD2, CAPN2, ENSG00000226239, AC087276.2, COL27A1, ST6GALNAC2P1,
SLC22A12, LYSMD2, ENSG00000256566, LINC00487, AP1B1P2, TMEM126B, METTL14-DT, PXMP4, CYP2U1-AS1, LOC124900320, AL162400.2, MYCBP2, ENSG00000179899, RPL19P18, ITPR2, ENSG00000213014, ENSG00000279964, AL158835.2, ADAMTSL2, IFT80, SPACA5, CD300LD, LINC02458, GCGR, ENSG00000229325,
SMIM10L2B, AC034206.1, ENSG00000213434, RNU6-470P, ENSG00000258082, CYP7B1, LINC02392, ENSG00000270160, ENSG00000223479, ENSG00000276107, CEBPA-DT, LINC03053, ENSG00000256879, UNC13D, AC025766.1, AL713851.2, CD68, DDX4, BEX4, MIOX, TLE2, ENSG00000234568, AC009558.1, LOC105372295, SRSF2,
BCL2L2, KIF20B, ENSG00000259308, LOC102723971, LINC03129, NOL4L, LUC7L2, PROC, AC002465.1, CLDND2, RPL34P35, SCRN2, RHOU, ENSG00000275011, LETM1, TENT4A, AGRN, PCDHB15, AC009292.2, CCDC28A-AS1, KBTBD7, SEMA6A, OTX2, LZTS1, DGKA,
NUP93, SNX33, CRYBG3, ENSG00000230558, SIL1, RUSC2, GPAA1, PIP5K1B, SNORD2, H2BC7, ENSG00000268858, FGF3, PSG8, LOC122526780, ENSG00000270712, HSD11B1, LDLR, GFPT2, AL357054.4, DHX36, SLC67A2, LINC01347, PIK3R1, SMIM35, PRKCH-AS1,
ENSG00000237138, AC117500.1, ENSG00000256378, CYP39A1, FZD6, MIS12, LINC02377, LINC03014, SLC26A10P, ENSG00000254725, ZNF766, CIB2, ARHGAP26, LOC105371430, PIGU, AC127496.2, ELMO1, DMGDH, ACAA2, ENSG00000280200, SLC2A5, ACSM3, PSEN2, CHST12, AP005264.1,
MRPL45, MIR762, ZNF791, MINDY2, ADGB-DT, SMARCE1P2, KRT8P41, TMEM277P, FJX1, LINC01625, TRAV8-3, SPINK4, SEPTIN3, TSPAN4, TMEM263-DT, TIAM1, AL357127.1, RN7SKP265, SAXO1, CLXN, AZGP1, ENSG00000253603, ZNF233, ENSG00000175170, SSC5D,
ENSG00000248532, RNF223, LDHB, RNU4-40P, IRX4, SLCO4A1, CCDC185, LGALS3, GPRC5C, XIAP, GBGT1, ENSG00000243664, RPS18, CDC42EP3, ERP29, LINC00114, OXCT1, TFE3, PPP1R36, TNPO2, ZNF37A, DEFB125, ZBTB8B, ALKBH7, RPL37P9,
SNORD35B, AL031280.1, AL356488.2, MAP7D2, RPL15, TCFL5, EXOSC3, UST, FANCL, XKR6, SON, RNA5SP328, TCL1B, AC104170.2, SSTR4, APOM, SLC5A8, ENSG00000176933, TMEM179B, OTUD3, AL359706.1, XRCC5, NOP56, OR4D2, PRSS53,
ENSG00000279708, EEF1A1P44, CD36, AP5Z1, LOC105370532, METAP2, KCNA6-AS1, ALMS1, PDHA1, ATP12A, FOS, DNAJC10, DDX28, GOT2, DNTTIP1, ZNF503-AS1, USP17L18, PAN2, EXOC5, PAQR9, BDKRB1, ENSG00000226570, EHMT1, SHISA5, LRRC75B,
ENSG00000233971, LINC01204, ACTA1, PAGR1, RPL7AP79, SORBS2-AS1, TIMM17B, TGIF1, LHFPL4, GGA3, NMRAL1, TGM7, ENSG00000257327, RN7SKP22, AC012070.1, SECISBP2L, RPS6KA3, INVS, AC023310.4, PCYOX1, HLA-A, LDLRAD4-AS3, PANK1, SHISA6, SAA2,
ENSG00000249743, AC036176.3, GAL3ST4, LCA5, ENSG00000182621, ENSG00000253623, AC135782.3, TERF1, ENSG00000274594, NUDT10, FRG1-DT, LOC124904880, PTH2R, ENSG00000226445, GALNT8, ENSG00000251396, LEP, RNF13, ENSG00000279334, CCL14, STYK1, SNX8, SPEN, DNAH7, LINC01124,
TGM3, TPO, AC005692.1, AL135878.1, SALL3, TRAF6, FBRSL1, STC1, FAM162A, ENSG00000229107, MIR422A, SLC25A46, PTCH1, CDK6-AS1, AK6, AC079313.2, ENSG00000216519, BTBD9, OLA1P2, LINC02615, TNFRSF14, ENSG00000206144, ENSG00000255992, ENSG00000100101, EGFLAM-AS5,
DCTN2, CFAP251, LOC105371735, ENSG00000243620, PRKAA2, MAP7D1, ENSG00000260443, PSPH, ENSG00000224535, PRODHLP, ALKBH1, PIP4P1, HPCAL1, F8, CORO2A, ENSG00000241690, N4BP2L1, FAR1, IRS4, KCNG2, LINC01895, BCRP2, AP001610.3, TSPOAP1, GARIN2,
ENSG00000242849, AC079598.1, LINC02674, PKP4-AS1, ENSG00000227834, ENSG00000267173, CCDC50, ZNF321P, CDKN2AIP, FURIN, SNORA14B, CD163L1, APH1A, LTBR, RRAGC-DT, RN7SL838P, TRBV29-1, SAA1, TCEAL9, ENSG00000259755, UBE2O, ENSG00000224854, AC092295.1, SEPTIN5, GCN1,
ESCO1, CCDC51, ENSG00000234177, ENSG00000280107, CDC45, LOHAN2, CCNT2, ENSG00000279251, MIR4697HG, PDS5B, KRT17, FRMD6-AS1, RPL31P10, LOC101929470, EMSY, AC096536.2, AC008808.1, FSIP2, BCKDHA, NRG2, KCNS2, USB1, KANSL2, FN3KRP, SLC36A1,
CAB39L, ENSG00000228810, CYP46A1, FAM170B-AS1, ADSS2, GGT6, BRWD3, TSKU-AS1, KLK11, ZNF578, ENSG00000229365, ZNF575, DIAPH1, AC117498.1, TMEM138, MTERF1, EML6, CFLAR-AS1, AC068057.1, ENSG00000279581, AC010132.4, ARIH2, TM6SF2, PRSS3P1, KDM5C,
CTNNB1, LINC01968, RN7SL468P, ZFHX2, ENSG00000260430, AL844908.2, ENSG00000248015, PRKCH-AS2, FN3K, HPSE, CTNNAL1, ENSG00000198211, CAPZA1, SLC39A8, MALRD1, TMEM217, CEP57, WFDC1, ITPRID1, OR7A1P, SNRPGP16, OTULINL, ADRM1, RN7SL836P, NELFCD,
ENSG00000234997, ENSG00000257135, AL133346.1, NANOS3, ENSG00000278797, TLCD3A, ANGPTL2, FGF16, ENSG00000249065, NLE1, CBX3P2, ZNF433, HESX1, METTL1, ENSG00000269026, ENSG00000283451, AVPR1B-DT, RNU6-2, LSM11, TDG, ENSG00000263709, HERC4, CX3CR1, TAFA3, ENSG00000225387,
CFAP92, POFUT2, ENSG00000253834, ENSG00000243792, APOBEC3C, FMR1-AS1, BBLN, COL11A1, AC092139.1, PI16, ENSG00000251537, AL078581.4, SLC10A3, RN7SKP13, TCEAL3, ENSG00000213091, RPS15AP29, CRIPT, ENSG00000258754, CYC1, ANKLE2, LOC105375743, TSEN54, ENSG00000279460, CLDND1-AS1,
AC104417.2, NAIF1, AC027682.6, OR11A1, ENSG00000223006, KRT18P62, AC023794.6, ENSG00000249772, AC007848.2, AL450267.1, ZNF746, CDH4-AS2, PSMB6, RWDD2B, RNF214, ATP6V0E2-AS1, LOC100421513, ADAT2, TMEM50A, ZNF839, PLAG1, AC135048.3, MRPL46, MIB2, ENSG00000259564,
AC003102.1, WDSUB1, LINC03023, ANPEP, AC068134.2, EPO, VRK2, THAP7, GAS8-AS1, ENSG00000232742, CDYL, NLRC4, ENSG00000251624, ETF1, CCDC125, INTS7, CLEC4M, KMT2B, ZNF528-AS1, ENSG00000235166, AC239800.2, LONP1, LINC02862, CNTNAP2, ENSG00000236200,
RXRB, RBMS1, MIR3193, CCDC22, CD63-AS1, LINC02532, HMGN5, ENSG00000272068, PCNT, DEFB121, ENSG00000222439, ENSG00000260000, NDEL1, PROSER1, AP005131.3, KTN1, ENSG00000234595, KIAA2012, AP007216.1, IVD, ENSG00000252870, SCLY, BCL10, DRD3, ENSG00000223804,
CLN3, ZBTB35, ZNF536, MIR4757, LOC124901582, ENSG00000257407, PNISR, ENSG00000259461, TNFRSF10A, AC079949.1, CCDC127, ENSG00000279637, SULT1A1, HTR3B, COQ8B, RPL13P2, RPS27P18, AC007881.3, ENSG00000249203, TMEM250, TOR2A, MIR134, AC008870.3, ARAF, CELF1,
RGS9, E2F7, AC104461.1, C1orf87, RPL21P57, KHSRP, ENSG00000283511, ZNF225, RN7SL471P, ENSG00000266718, SLC24A4, EIF3D, RSPO4, MCMBP, ZNF717, GXYLT2, HOXA10-HOXA9, ENSG00000253467, GUCY1B1, AC093388.1, TRPV3, JAG2, GLULP1, POP7, RP2,
ENSG00000243995, ENSG00000227971, LVRN, TPSAB1, AC068672.1, GATA5, ENSG00000213205, RPL9P28, MIR4462, LDOC1, TIGAR, FAUP3, ALG12, AL138478.1, TRAF3, ENSG00000268400, IL1RN, LINC02386, TRADD, MIR22HG, CTXND1, SEMA5B, CCN2, ATP6V1E2, RNU6-287P,
ACIN1, SLC35A2, RGS2, ARVCF, ADGRG6, ENSG00000276784, ADAMTS9-AS2, IGLV1-44, HSD17B7, AL031651.2, USP36, OR10G4, HS3ST2, ADORA2A, SERTM1, MIR3195, SLC52A2, ENSG00000211674, NDUFC2-KCTD14, ADM5, RELCH, AC104506.1, AL049651.2, ENSG00000258851, NDUFV1-DT

Factor: SUZ12 (SUZ12 polycomb repressive complex 2 subunit)
